GO term: eukaryotic 80S initiation complex
Species: Macaca mulatta
Database: Gene Ontology annotations
Description: A protein complex composed of the large and small ribosomal subunits, methionyl-initiatior tRNA, and the capped mRNA. The initiator tRNA is positioned at the ribosomal P site at the AUG codon corresponding to the beginning of the coding region.
Identifier: GO:0033291
Parent terms: is a translation initiation complex
Aspect: cellular component
Evidence codes: IEA electronic annotation

Genes annotated directly (1):
- RPL38 (ribosomal protein L38): part of, IEA
